Organism: Drosophila melanogaster
Source: FlyEnrichr library GO Biological Process GeneRIF
Set type: genes linked to the term through PubMed papers that mention both

Genes (14):
Abl, aop, ave, cnk, foxo, Gfrl, Lar, mav, N, pnt, PPO1, Ptp69D, Ret, tor

Set: tyrosine biosynthetic process (GO:0006571)
